Phenotype: proventriculus outer layer primordium
Species: Drosophila melanogaster
Database: FlyBase phenotype annotations (phenotypic class, or the anatomical structure affected)
Description: A(n) primordium that develops into some embryonic proventriculus outer layer. It develops from some proventriculus outer layer anlage.
Identifier: FBbt:00017012
Parent terms: is a developing embryonic structure; is a primordium; is a anterior endoderm derivative; part of late extended germ band embryo; part of dorsal closure embryo; part of proventriculus primordium

Genes whose perturbation gives this phenotype (4):
- Delta (delta): Delta<9P> PMID:14998929
- fng (fringe): fng<13> PMID:14998929
- N (Notch): N<55e11> PMID:14998929
- Su(H) (Suppressor of Hairless): Su(H)<2> PMID:14998929
